Relations of Homo sapiens UTS2R in curated interaction databases, through Pathway Commons

UTS2R interacts with UTS2 (HPRD) [PMID 10581185]; UTS2B (BioGRID/HPRD) [PMID 14550283].